Kinase: GSK3B (glycogen synthase kinase 3 beta)
Species: Homo sapiens
Database: KEA3, The Kinase Library library
Content: substrates predicted from peptide-array kinase motifs

Predicted substrates (740):
ABCC5, ABL1, ABLIM1, ACSL4, ADAT3, ADD1, ADD2, ADGRL2, AFF2, AFF4, AFTPH, AGGF1, AHDC1, AHNAK2, AKAP10, AKAP12, ALKBH5, ALPK3, AMBRA1, AMER1, AMOTL2, AMPH, ANK2, ANK3, ANKHD1,
ANKLE2, ANKRD11, ANKRD34A, ANKRD34B, ANKS3, ANKZF1, ANLN, ANO8, AR, ARFGEF1, ARFGEF3, ARHGAP17, ARHGAP21, ARHGAP23, ARHGAP25, ARHGAP27, ARHGAP31, ARHGAP42, ARHGAP45, ARHGEF10, ARHGEF17, ARHGEF35, ARHGEF37, ARHGEF40, ARHGEF5,
ARMC2, ASH2L, ASXL2, ATF2, ATXN2, ATXN2L, BABAM1, BAG1, BAG6, BAHCC1, BAIAP2L1, BCAR1, BCL2L12, BCL2L13, BCOR, BEGAIN, BICRAL, BIN1, BIN2, BLNK, BOD1L1, BPTF, BRD1, BRD7, BRF1,
BUB1, C2CD5, CACNA1C, CALD1, CALML5, CAMK2B, CAMLG, CAMSAP1, CAMSAP2, CASKIN2, CASS4, CASZ1, CBX4, CCDC61, CCDC9, CCNB2, CCT2, CD300A, CDC25B, CDC42BPG, CDC5L, CDCA2, CDCA3, CDK1, CDR2,
CECR2, CENPA, CEP192, CEP295, CEP41, CETN2, CFTR, CHD7, CHD9, CLASP1, CLCN7, CLIC6, CLINT1, CLIP1, CLK3, CLMN, CMTM6, CNOT12, CNTROB, COBL, COMMD10, CPSF1, CPSF7, CRACDL, CRTC2,
CRYBG3, CTPS1, CUL9, CUX1, DAAM2, DAB2IP, DBN1, DCAF15, DCAF5, DCP1B, DCTN1, DCTPP1, DDX20, DDX23, DENND1A, DENND4C, DIAPH1, DICER1, DIDO1, DMAC1, DMXL1, DOCK7, DONSON, DPYSL3, DROSHA,
DTD1, DUSP16, DUSP9, DYNC2I1, EHBP1L1, EIF2AK1, EIF3G, ELAC1, ELL, ELOA, EOMES, EPS8, EPS8L1, EPS8L3, ERBB4, ESF1, ESPNL, ESR2, ETV1, ETV6, EXO1, EZHIP, FAF1, FAM110A, FAM117B,
FAM120A, FAM161A, FAM169A, FAM171A1, FAM193A, FAM193B, FAM234B, FASN, FAT4, FES, FGD3, FHDC1, FHOD3, FLNA, FLNB, FLVCR1, FMN2, FNDC3A, FOXK1, FOXM1, FOXP2, FSIP2, GAB1, GAK, GAP43,
GAS2L1, GATA2, GFI1, GGCX, GGT7, GLI1, GMDS, GMIP, GNL2, GOLGA1, GOLGB1, GPATCH1, GPATCH2L, GPATCH8, GPR161, GPRIN1, GRHL3, GRIP1, GRIP2, GTF2F1, GTF3C1, HDGF, HDGFL3, HEATR6, HECTD1,
HELZ, HEXIM2, HGH1, HIBCH, HIC1, HIP1R, HIRIP3, HIVEP1, HMCES, HMX2, HNRNPDL, HOXD11, HPS5, HROB, HSD17B11, HSF1, HSH2D, HSPA12B, HSPA4, HSPA4L, HYLS1, IFIH1, IFT74, IKBKG, IL17RA,
INCENP, IQGAP2, IRF2BP1, IRF2BP2, IRF6, IRX3, ITPKA, ITPRID2, JADE3, JCAD, JPT1, JRK, KANK2, KAT2A, KAT5, KATNIP, KCTD12, KCTD3, KDM2B, KHDRBS1, KHSRP, KIAA0232, KIAA0319L, KIAA1671, KIF13B,
KIF14, KIF1A, KIF1B, KIF24, KIF26B, KIF4A, KIF4B, KLC2, KMT2A, KMT2C, KMT2D, KMT2E, KNL1, KNTC1, KPNA1, LAP3, LARP4B, LARP6, LCP1, LCP2, LEMD2, LENG9, LETM1, LIMCH1, LIMD1,
LMO7, LMTK3, LRBA, LRP6, LRWD1, LSM14A, LSP1, LURAP1, MACF1, MAD2L1BP, MAGEA11, MAP1A, MAP1B, MAP1S, MAP2, MAP2K2, MAP2K7, MAP3K11, MAP3K4, MAP4, MAP7D1, MAPK8IP1, MARCKS, MARCKSL1, MARK1,
MARK2, MARK3, MAST1, MATR3, MCF2L, MCL1, MCM3AP, MCM4, MCM5, MCOLN1, MCRIP2, MDC1, MECOM, MED12, MED12L, MED13, MED13L, MEN1, MET, MFF, MFSD2B, MGRN1, MICAL1, MICAL3, MICALL2,
MIDEAS, MISP, MITF, MKI67, MLPH, MN1, MORC3, MRE11, MRGBP, MSANTD2, MSL1, MTFR1L, MTHFSD, MTSS2, MUS81, MYBBP1A, MYBPC3, MYCBP2, MYH1, MYH14, MYH2, MYH4, MYH6, MYH7, MYLK,
MYLK3, MYO18A, MYO18B, MYO7B, MYO9B, MYT1, N4BP3, NAB2, NARF, NBEAL2, NCAPD3, NCBP3, NCF1, NCKAP5, NCOA5, NCOA6, NCOR1, NCOR2, NDUFV1, NEFH, NEFM, NELFB, NES, NFATC1, NFATC4,
NHERF2, NKAP, NOB1, NOM1, NOP56, NOS3, NR4A2, NRAP, NSD1, NSD3, NSUN2, NUAK1, NUP93, NYAP2, OFD1, OPALIN, OTUD5, PABPN1, PAK4, PALB2, PALLD, PALM, PALM2AKAP2, PALMD, PAPOLA,
PARN, PCLO, PDS5B, PELP1, PER1, PERM1, PHACTR4, PHC1, PHF2, PHF3, PHLDB1, PHRF1, PHYHIPL, PI4K2B, PIGR, PIK3R6, PINX1, PITPNM1, PITPNM2, PKN1, PKN2, PLEC, PLEKHA5, PLEKHA6, PLEKHG1,
PLEKHG3, PLEKHG6, PNPLA6, POLE4, POLR1F, POP1, POU2F1, PPFIA1, PPFIA3, PPIA, PPIP5K2, PPP1R10, PPP1R12A, PPP1R13L, PPP1R26, PPP1R3A, PPP1R3G, PPP6R3, PPRC1, PRKAR2B, PRKCB, PRKCE, PROB1, PROSER2, PRPF38B,
PRPF40A, PRPF40B, PRRC2A, PRRC2B, PRUNE2, PRX, PSMA5, PSTPIP1, PTCH1, PTGR2, PTK2B, PTPN5, PUM2, PYGB, PYGL, PYGM, RAB3IL1, RAD23A, RAD51, RAI1, RARG, RARS1, RASA4, RASA4B, RASGRP2,
RASGRP4, RB1CC1, RBBP6, RBBP8NL, RBM15B, RBM20, RBM23, RCSD1, RELB, REM2, RERE, RETREG3, REV3L, REXO1, RFTN1, RGL2, RHBDF1, RIF1, RILPL1, RIMBP2, RNF14, RNF223, ROBO4, RPAP1, RPL18,
RPL19, RPS6KA3, RPS8, RRP1, RRP12, RRS1, RSAD1, RSL1D1, RSRC1, RTEL1, RTF1, RTN4, RYR2, SAMD11, SAMHD1, SAP130, SART1, SBNO1, SBSPON, SCAF1, SCAF11, SCLT1, SEMA4F, SENP3, SEPHS2,
SERPINF1, SETD1A, SETD2, SETD5, SF3B2, SGIP1, SGPP1, SH2B1, SH2D2A, SH2D3A, SH2D3C, SH3BP4, SH3BP5, SH3BP5L, SH3PXD2B, SH3RF1, SHANK3, SHOX2, SHROOM3, SIN3B, SIPA1L1, SIRT1, SIRT6, SLC12A5, SLC20A1,
SLC30A6, SLC41A1, SLC4A2, SLC61A1, SLF2, SLX4, SLX4IP, SMARCC1, SMARCC2, SMCHD1, SMTN, SND1, SNX15, SNX19, SNX3, SON, SOX10, SOX5, SPARCL1, SPATA2L, SPECC1, SPECC1L, SPEG, SPEN, SPHK2,
SPI1, SPIRE1, SPTBN1, SRCAP, SRGAP2, SRRM1, SRRM2, SRRM4, SRSF2, SRSF8, STAG2, STK11IP, STMN2, STX4, STXBP5, SUPT6H, SVIL, SYBU, SYDE2, SYNE1, SYNM, SYNPO, SZRD1, TACC2, TAF1D,
TAF4B, TAL1, TANC2, TASOR, TASOR2, TBC1D10B, TBX2, TBX3, TCF12, TCF3, TCF4, TENT2, TEP1, TFE3, TFEB, TFRC, TGM1, TIMELESS, TJAP1, TLCD2, TLK2, TMEM176B, TMEM237, TMEM266, TMEM94,
TMF1, TNFRSF1A, TNIP1, TOMM70, TP53BP1, TP53BP2, TP63, TPD52L2, TPRN, TRAP1, TRIM16, TRIM2, TRIM3, TRIM56, TRIM67, TRPC6, TRPM4, TSHZ3, TSR3, TTN, U2AF2, UBE2O, UBE4B, UBXN1, UBXN2B,
UIMC1, ULK1, USF2, USP14, USP34, USP42, USP6NL, USPL1, VANGL1, VPS13A, VPS35, VPS4B, VPS54, WASHC2A, WASHC2C, WBP1L, WDR44, WDR62, WDTC1, WEE1, WIPF1, WIPF2, WIPF3, XKR7, XPC,
XRCC1, YAF2, YARS1, YIPF1, ZBTB38, ZC3H11A, ZC3H18, ZC3H4, ZCCHC8, ZCWPW1, ZFAT, ZFC3H1, ZFHX3, ZFP36, ZFYVE28, ZMYM2, ZMYM3, ZNF165, ZNF219, ZNF263, ZNF316, ZNF318, ZNF469, ZNF488, ZNF496,
ZNF497, ZNF512B, ZNF526, ZNF609, ZNF687, ZNF750, ZNF768, ZNF777, ZNF784, ZNG1A, ZNG1E, ZNG1F, ZRANB2, ZSCAN20, ZSWIM8
